GO term: cholate-CoA ligase activity
Species: Homo sapiens
Database: Gene Ontology annotations
Description: Catalysis of the reactions: (1) ATP + cholate + CoA = AMP + diphosphate + choloyl-CoA and (2) ATP + (25R)-3alpha,7alpha,12alpha-trihydroxy-5beta-cholestan-26-oate + CoA = AMP + diphosphate + (25R)-3alpha,7alpha,12alpha-trihydroxy-5beta-cholestanoyl-CoA. This reaction is the first step in the conjugation of bile acids with amino acids, converting bile acids into their acyl-CoA thioesters. Chenodeoxycholate, deoxycholate, lithocholate and trihydroxycoprostanoate can also act as substrates.
Identifier: GO:0047747
Synonyms: 3-alpha,7-alpha,12-alpha-trihydroxy-5-beta-cholestanate-CoA ligase activity
Parent terms: is a CoA-ligase activity
Aspect: molecular function
Evidence codes: IDA direct assay; IEA electronic annotation

Genes annotated directly (2):
- SLC27A2 (solute carrier family 27 member 2): enables, IEA
- SLC27A5 (solute carrier family 27 member 5): enables, IDA PMID:10749848; IEA
